GO term: corticotropin secretion
Species: Rattus norvegicus
Database: Gene Ontology annotations
Description: The regulated release of corticotropin by a cell. Corticotropin hormone is a polypeptide hormone synthesized and secreted from corticotropes in the anterior lobe of the pituitary gland in response to corticotropin-releasing hormone (CRH) released by the hypothalamus.
Identifier: GO:0051458
Synonyms: ACTH secretion; adrenocorticotropic hormone secretion; adrenotropic hormone secretion; adrenotropin secretion; corticotropic hormone secretion
Parent terms: is a peptide hormone secretion
Aspect: biological process
Evidence codes: ISO sequence orthology

Genes annotated directly (1):
- Aqp1 (aquaporin 1): acts upstream of or within, ISO
